# GOMF_CCR6_CHEMOKINE_RECEPTOR_BINDING

Organism: Mus musculus
Source: MSigDB 2026.2.Mm, GO molecular function

CCR6 chemokine receptor binding

Members (18):
- Ccl20 (C-C motif chemokine ligand 20)
- Defb1 (defensin beta 1)
- Defb10 (defensin beta 10)
- Defb11 (defensin beta 11)
- Defb14 (defensin beta 14)
- Defb2 (defensin beta 2)
- Defb3 (defensin beta 3)
- Defb33 (defensin beta 33)
- Defb37 (defensin beta 37)
- Defb38 (defensin beta 38)
- Defb39 (defensin beta 39)
- Defb4 (defensin beta 4)
- Defb40 (defensin beta 40)
- Defb5 (defensin beta 5)
- Defb6 (defensin beta 6)
- Defb7 (defensin beta 7)
- Defb8 (defensin beta 8)
- Defb9 (defensin beta 9)

Exact source: GO:0031731
